# proline-tRNA ligase activity

Organism: Danio rerio
Source: Gene Ontology annotations
Aspect: molecular function
Evidence codes: IBA biological aspect of ancestor; IEA electronic annotation

Catalysis of the reaction: ATP + L-proline + tRNA(Pro) = AMP + diphosphate + L-prolyl-tRNA(Pro).

Genes annotated directly (1):
- eprs1 (glutamyl-prolyl-tRNA synthetase 1): enables, IEA; IBA

Identifier: GO:0004827
Synonyms: prolyl-tRNA synthetase activity
Parent terms: is a aminoacyl-tRNA ligase activity
